DG(14:0/0:0/14:1n5)
Homo sapiens, Harmonizome dataset HMDB Metabolites of Enzymes

Link: http://www.hmdb.ca/metabolites/HMDB55959
Set type: metabolite
Association: protein-metabolite associations by manual literature curation
Measurement: association by literature curation

Genes (108):
- ARHGEF2 (Rho/Rac guanine nucleotide exchange factor 2)
- DGKA (diacylglycerol kinase alpha)
- PLCH2 (phospholipase C eta 2)
- PNPLA3 (patatin like domain 3, 1-acylglycerol-3-phosphate O-acyltransferase)
- PLCB1 (phospholipase C beta 1)
- PNPLA2 (patatin like domain 2, triacylglycerol lipase)
- MYO9B (myosin IXB)
- CDC42BPG (CDC42 binding protein kinase gamma)
- RAF1 (Raf-1 proto-oncogene, serine/threonine kinase)
- PITPNM1 (phosphatidylinositol transfer protein membrane associated 1)
- DGKD (diacylglycerol kinase delta)
- DGAT2 (diacylglycerol O-acyltransferase 2)
- ROCK2 (Rho associated coiled-coil containing protein kinase 2)
- PLCB3 (phospholipase C beta 3)
- MOGAT2 (monoacylglycerol O-acyltransferase 2)
- RASGRP4 (RAS guanyl releasing protein 4)
- UNC13C (unc-13 homolog C)
- LPL (lipoprotein lipase)
- PRKCB (protein kinase C beta)
- GMIP (GEM interacting protein)
- PLCD3 (phospholipase C delta 3)
- BRAF (B-Raf proto-oncogene, serine/threonine kinase)
- LIPC (lipase C, hepatic type)
- UNC13B (unc-13 homolog B)
- PLCZ1 (phospholipase C zeta 1)
- CHPT1 (choline phosphotransferase 1)
- PRKD3 (protein kinase D3)
- SGMS2 (sphingomyelin synthase 2)
- DGKH (diacylglycerol kinase eta)
- CDS1 (CDP-diacylglycerol synthase 1)
- DGKQ (diacylglycerol kinase theta)
- DGAT1 (diacylglycerol O-acyltransferase 1)
- PLEKHM3 (pleckstrin homology domain containing M3)
- PLPP2 (phospholipid phosphatase 2)
- DGKE (diacylglycerol kinase epsilon)
- PLCG1 (phospholipase C gamma 1)
- GAL3ST1 (galactose-3-O-sulfotransferase 1)
- PLCB4 (phospholipase C beta 4)
- PCYT1A (phosphate cytidylyltransferase 1A, choline)
- TRPC7 (transient receptor potential cation channel subfamily C member 7)
- RASGRP2 (RAS guanyl releasing protein 2)
- PRKCQ (protein kinase C theta)
- ARAF (A-Raf proto-oncogene, serine/threonine kinase)
- TRPC3 (transient receptor potential cation channel subfamily C member 3)
- CDC42BPB (CDC42 binding protein kinase beta)
- AGK (acylglycerol kinase)
- PRKD1 (protein kinase D1)
- TRPC6 (transient receptor potential cation channel subfamily C member 6)
- AWAT1 (acyl-CoA wax alcohol acyltransferase 1)
- MOGAT1 (monoacylglycerol O-acyltransferase 1)
- DEF8 (differentially expressed in FDCP 8 homolog)
- UNC13A (unc-13 homolog A)
- DGKI (diacylglycerol kinase iota)
- TNS2 (tensin 2)
- PNLIPRP3 (pancreatic lipase related protein 3)
- MOGAT3 (monoacylglycerol O-acyltransferase 3)
- DAGLA (diacylglycerol lipase alpha)
- PLCD4 (phospholipase C delta 4)
- PLCE1 (phospholipase C epsilon 1)
- PLCH1 (phospholipase C eta 1)
- SLC27A1 (solute carrier family 27 member 1)
- VAV2 (vav guanine nucleotide exchange factor 2)
- VAV3 (vav guanine nucleotide exchange factor 3)
- DAGLB (diacylglycerol lipase beta)
- RASGRP1 (RAS guanyl releasing protein 1)
- ARHGAP29 (Rho GTPase activating protein 29)
- PLEKHM1 (pleckstrin homology and RUN domain containing M1)
- LIPF (lipase F, gastric type)
- AWAT2 (acyl-CoA wax alcohol acyltransferase 2)
- RASSF1 (Ras association domain family member 1)
- LIPG (lipase G, endothelial type)
- PLPP1 (phospholipid phosphatase 1)
- ARHGEF28 (Rho guanine nucleotide exchange factor 28)
- CDIPT (CDP-diacylglycerol--inositol 3-phosphatidyltransferase)
- PRKD2 (protein kinase D2)
- CDS2 (CDP-diacylglycerol synthase 2)
- PLCB2 (phospholipase C beta 2)
- LIPE (lipase E, hormone sensitive type)
- PLPP3 (phospholipid phosphatase 3)
- DGAT2L6 (diacylglycerol O-acyltransferase 2 like 6)
- KSR2 (kinase suppressor of ras 2)
- CEL (carboxyl ester lipase)
- STAC3 (SH3 and cysteine rich domain 3)
- PRKCD (protein kinase C delta)
- ARHGAP45 (Rho GTPase activating protein 45)
- PLCD1 (phospholipase C delta 1)
- ROCK1 (Rho associated coiled-coil containing protein kinase 1)
- CIT (citron rho-interacting serine/threonine kinase)
- DGKK (diacylglycerol kinase kappa)
- AKAP13 (A-kinase anchoring protein 13)
- PNLIPRP1 (pancreatic lipase related protein 1)
- PRKCI (protein kinase C iota)
- CDC42BPA (CDC42 binding protein kinase alpha)
- PRKCH (protein kinase C eta)
- PRKCE (protein kinase C epsilon)
- PNLIPRP2 (pancreatic lipase related protein 2 (gene/pseudogene))
- PRKCA (protein kinase C alpha)
- SGMS1 (sphingomyelin synthase 1)
- DGKG (diacylglycerol kinase gamma)
- PRKCG (protein kinase C gamma)
- KSR1 (kinase suppressor of ras 1)
- PRKCZ (protein kinase C zeta)
- PNLIP (pancreatic lipase)
- DGKB (diacylglycerol kinase beta)
- PNPLA4 (patatin like domain 4, phospholipase and triacylglycerol lipase)
- RAPGEF2 (Rap guanine nucleotide exchange factor 2)
- PGS1 (phosphatidylglycerophosphate synthase 1)
- PLCG2 (phospholipase C gamma 2)
